Organism: Homo sapiens
Source: DISEASES (Jensen lab), knowledge channel; confidence from 1 to 5

Genes annotated directly (1):
- TMCO1 (transmembrane and coiled-coil domains 1): confidence 5, MedlinePlus

Term: craniofacial dysmorphism, skeletal anomalies, and mental retardation syndrome
A syndrome that is characterized by abnormal development of the brain and structures in the face and torso including facial dysmorphism, intellectual deficit costovertebral abnormalities, and delayed development of speech and movement (motor) skills.
Identifier: DOID:0081072
Synonyms: cerebro-facio-thoracic dysplasia; cerebrofaciothoracic dysplasia; CFSMR; craniofacial dysmorphism, skeletal anomalies, and impaired intellectual development syndrome; Pascual-Castroviejo syndrome; TMCO1 defect syndrome
Parent terms: is a intellectual disability; is a syndrome; is a Multiple Abnormalities
